Organism: Mus musculus
Source: miEAA, miRWalk GO mature

microRNAs (14):
mmu-miR-26a-5p, mmu-miR-223-3p, mmu-miR-15a-5p, mmu-miR-149-5p, mmu-miR-24-3p, mmu-miR-7b-5p, mmu-miR-34b-5p, mmu-miR-324-3p, mmu-miR-181a-5p, mmu-miR-9-5p, mmu-miR-19b-3p, mmu-miR-136-5p, mmu-miR-142a-3p, mmu-let-7b-5p

microRNA set: GO0004016 adenylate cyclase activity
